DisGeNET Gene-Phenotype Associations
Organism: Homo sapiens
Source: Harmonizome
Gene-phenotype associations sourced from curated repositories, GWAS catalogues, animal models and the scientific literature

ESR2, OXTR (Impatience)
CACNA1A, IFRD1, KCNC3, KIF1C, MAG (Titubation; Nodding movement of the head or body. (Human Phenotype Ontology, HP_0030187))
GTPBP3, PRKAG2 (Myofiber Disarray)
HTR1A, TPH1 (Despondency)
SRD5A2 (Uniparental Disomy; abnormal assortment of chromosomes from parent to offspring whereby the chromosome number is correct, but both members of a chromosome pair or segments of a chromosome pair are inherited from the same parent (Mammalian Phenotype Ontology, MP_0008867))
BRD2, IL15, VEGFA (Irregular Bleeding)
LTA (Leprosy; A chronic granulomatous infection caused by MYCOBACTERIUM LEPRAE. The granulomatous lesions are manifested in the skin, the mucous membranes, and the peripheral nerves. Two polar or principal types are lepromatous and tuberculoid. (Experimental Factor Ontology, EFO_0001054))
BRAF, MAP2K1, NF1, PTPN11, SOS1 (Pectus Excavatum; A defect of the chest wall characterized by a depression of the sternum, giving the chest (pectus) a caved-in (excavatum) appearance. (Human Phenotype Ontology, HP_0000767))
ADAM17, DSG3, ENPP2 (Bulla)
NARS1, NGF, OPN1SW, SPNS1 (Tocophobia)
GJB2 (Phlegmon)
CTSA, DIS3L2, LIPA (Visceromegaly; Abnormal increased size of the viscera of the abdomen. (Human Phenotype Ontology, HP_0003271))
AFP (Vasa Previa)
KRT13, PIK3CA (Hyperparakeratosis)
GUCY2D, SLC25A13 (Hyperthreoninemia; An increased concentration of threonine in the blood. (Human Phenotype Ontology, HP_0003354))
BTNL2 (Sarcoidosis; A hypersensitivity reaction type IV disease characterized by the growth of collections of inflammatory cells (granulomas) in multiple organs. (Human Disease Ontology, DOID_11335))
TSPYL1 (Staccato Cry)
CAT, CRP, DNAAF3, DNAH5, DNAI1, PCBD1 (Acute Cough)
G6PC1, SLC37A4 (Doll-Like Facies; A characteristic facial appearance with a round facial form, full cheeks, a short nose, and a relatively small chin. (Human Phenotype Ontology, HP_0000295))
GRIN2A, MFSD2A, TTPA (Rhinolalia)
CGAS, DLX4, EIF4EBP1 (Grandiose Delusions)
VPS13D (Macrosaccadic Oscillations)
ACR, MORC3 (Heliotrope Rash)
HOXD13, LMBR1, SHH (6 Metacarpals)
MPZ (Tonic Pupil; An abnormality of the pupillary light reaction characterized by a marked slowing of the light reaction of usually just one pupil. The pupil tends to be relatively dilated, and there is reduced accommodation. (Human Phenotype Ontology, HP_0012074))
SDCCAG8 (Medullary Cysts)
DNMT1 (Heavier Menses)
ATP2A2, PTCH1, PTCH2, SUFU (Plantar Pits; The presence of multiple pits (small, pinpoint-large indentations on the surface of the skin) located on the skin of sole of foot. (Human Phenotype Ontology, HP_0010612))
APOA5, LPL (Hyperchylomicronemia)
COL1A1 (Osteogenesis Imperfecta; An osteochondrodysplasia that has_material_basis_in a deficiency in type-I collagen which results_in brittle bones and defective connective tissue. (Human Disease Ontology, DOID_12347))
